Organism: Homo sapiens
Source: miEAA, GO Annotations indirect mature

microRNAs (214):
hsa-miR-2052, hsa-miR-767-5p, hsa-miR-522-3p, hsa-miR-500a-3p, hsa-miR-6715b-5p, hsa-miR-4793-3p, hsa-miR-3609, hsa-miR-4486, hsa-miR-3125, hsa-miR-1270, hsa-miR-4649-5p, hsa-miR-410-3p, hsa-miR-5682, hsa-miR-7703, hsa-miR-208a-3p, hsa-miR-526b-5p, hsa-miR-7-5p, hsa-miR-6499-3p, hsa-miR-4683, hsa-miR-4797-5p, hsa-miR-647, hsa-miR-25-3p, hsa-miR-1255a, hsa-miR-106b-5p, hsa-miR-944,
hsa-miR-432-5p, hsa-miR-3658, hsa-miR-32-5p, hsa-miR-4742-5p, hsa-miR-6512-3p, hsa-miR-300, hsa-miR-6873-3p, hsa-miR-6516-5p, hsa-miR-6799-5p, hsa-miR-6729-5p, hsa-miR-4266, hsa-miR-4692, hsa-miR-200c-5p, hsa-miR-620, hsa-miR-4644, hsa-miR-1185-2-3p, hsa-miR-4711-3p, hsa-miR-221-3p, hsa-miR-6126, hsa-miR-17-5p, hsa-miR-330-3p, hsa-miR-496, hsa-miR-758-3p, hsa-miR-939-3p, hsa-miR-6758-3p,
hsa-miR-92b-3p, hsa-miR-4635, hsa-miR-335-3p, hsa-miR-6864-5p, hsa-miR-340-5p, hsa-miR-6859-5p, hsa-miR-542-3p, hsa-miR-5696, hsa-miR-363-3p, hsa-let-7a-3p, hsa-miR-6779-5p, hsa-miR-3689b-3p, hsa-miR-4272, hsa-miR-26b-5p, hsa-miR-4694-3p, hsa-miR-18b-5p, hsa-miR-6871-3p, hsa-miR-383-3p, hsa-miR-381-3p, hsa-miR-223-3p, hsa-miR-4776-3p, hsa-miR-3689c, hsa-miR-185-5p, hsa-miR-3662, hsa-miR-4729,
hsa-miR-6879-3p, hsa-miR-127-5p, hsa-miR-5680, hsa-miR-149-3p, hsa-miR-20b-5p, hsa-miR-1324, hsa-miR-93-5p, hsa-miR-579-3p, hsa-miR-5192, hsa-miR-2113, hsa-miR-4531, hsa-miR-7110-3p, hsa-miR-651-3p, hsa-miR-3117-5p, hsa-miR-548ah-5p, hsa-miR-20a-5p, hsa-miR-664b-3p, hsa-miR-98-3p, hsa-miR-605-5p, hsa-miR-1278, hsa-miR-5010-3p, hsa-miR-7843-3p, hsa-miR-5787, hsa-miR-4505, hsa-miR-610,
hsa-miR-4786-5p, hsa-miR-4728-5p, hsa-miR-4789-5p, hsa-miR-3926, hsa-miR-499a-5p, hsa-miR-4306, hsa-miR-6865-3p, hsa-miR-656-3p, hsa-miR-3190-5p, hsa-miR-550a-3p, hsa-miR-548at-5p, hsa-miR-30b-3p, hsa-miR-29c-3p, hsa-miR-7850-5p, hsa-miR-6849-3p, hsa-miR-556-5p, hsa-miR-106a-5p, hsa-miR-3652, hsa-miR-6842-3p, hsa-miR-205-3p, hsa-miR-376c-3p, hsa-miR-661, hsa-miR-367-3p, hsa-miR-3606-5p, hsa-miR-4430,
hsa-miR-218-5p, hsa-miR-3689a-3p, hsa-miR-6888-5p, hsa-miR-571, hsa-miR-425-5p, hsa-miR-6785-5p, hsa-miR-4470, hsa-miR-224-3p, hsa-miR-552-5p, hsa-miR-519d-3p, hsa-miR-335-5p, hsa-miR-1233-3p, hsa-miR-6883-5p, hsa-miR-4537, hsa-miR-590-3p, hsa-miR-202-3p, hsa-miR-504-5p, hsa-miR-1225-3p, hsa-miR-526b-3p, hsa-miR-6500-3p, hsa-miR-143-3p, hsa-miR-561-3p, hsa-miR-222-3p, hsa-miR-4269, hsa-miR-7977,
hsa-miR-29b-3p, hsa-miR-26a-5p, hsa-miR-4282, hsa-miR-6502-3p, hsa-miR-5580-3p, hsa-miR-4666a-3p, hsa-let-7f-2-3p, hsa-miR-6089, hsa-miR-339-5p, hsa-miR-548s, hsa-miR-484, hsa-miR-192-3p, hsa-miR-7106-5p, hsa-miR-3916, hsa-miR-4508, hsa-miR-6780a-5p, hsa-miR-6808-3p, hsa-miR-21-5p, hsa-miR-24-3p, hsa-miR-766-3p, hsa-miR-1305, hsa-miR-935, hsa-miR-4504, hsa-miR-4284, hsa-miR-3692-3p,
hsa-miR-6074, hsa-miR-3929, hsa-let-7f-1-3p, hsa-miR-3178, hsa-miR-3617-5p, hsa-miR-8055, hsa-miR-654-5p, hsa-miR-95-5p, hsa-miR-4514, hsa-miR-1273h-5p, hsa-miR-3620-3p, hsa-miR-508-5p, hsa-miR-6508-5p, hsa-miR-1297, hsa-miR-3145-5p, hsa-miR-29a-3p, hsa-miR-208b-3p, hsa-miR-6720-5p, hsa-miR-1228-5p, hsa-miR-1255b-5p, hsa-miR-1252-5p, hsa-miR-6505-5p, hsa-miR-483-3p, hsa-miR-6134, hsa-miR-145-5p,
hsa-miR-92a-3p, hsa-let-7b-3p, hsa-miR-1185-1-3p, hsa-miR-4697-3p, hsa-miR-541-3p, hsa-miR-641, hsa-miR-4307, hsa-miR-8067, hsa-miR-6817-3p, hsa-miR-4465, hsa-miR-4433b-3p, hsa-miR-1322, hsa-miR-3614-5p, hsa-miR-4433a-3p

microRNA set: transcription factor catabolic process (GO:0036369)
